# interleukin-35 complex

Organism: Homo sapiens
Source: Harmonizome dataset COMPARTMENTS Text-mining Protein Localization Evidence Scores
Set type: cellular component
Association: protein-cellular component associations from automated text-mining of biomedical literature
Measurement: association by text-mining

A protein complex that is composed of an interleukin-12 alpha subunit (p35, product of the IL12A gene) and an EBI3 subunit and is secreted into the extracellular space. (Gene Ontology, GO_0070745)

Genes (303):
CDK5, EBI3, CDK5R1, IL12RB2, IL23A, CDK5R2, IL12RB1, IL27, TAGAP, IL12A, IL12B, IL10RB, FOXP3, MOG, RGS1, STAT4, CCNI, SH2B3, RELN, IFNG, CARD17P, CD4, IL18RAP, IL1B, IL27RA,
ANXA1, TNF, CASP3, IL2RB, GSK3B, CDK4, CDK2, TBX21, LPP, FAM167A, IFNGR2, CDK16, TAFA2, OR8D4, IL1A, UPK3B, ZSCAN31, THSD4, CD74, CDK18, CD40, IL10RA, SPIB, IRF1, DENND1B,
IRF5, CAST, CDK5RAP3, XIAP, CXCL10, LMTK1, PPP1R1B, MPHOSPH9, CABLES1, MAPT, PTER, PJA2, CASP8, CSF2, UBR3, POU2AF1, GJB5, MAPK1, CCL1, CCNH, CENPV, TMEM39A, TTBK1, ZPBP2, FADD,
CCL5, TSSK6, IKZF3, CD40LG, GJB3, BCL2L1, GATA3, SERPINA2, ADGRG4, BLK, CASP9, CXCL9, IL18, FAM13A, NFKB1, BIRC3, TLR4, RYBP, STXBP6, CDK1, TNPO3, TPT1, TLR7, NELFCD, TEN1,
YWHAQ, TGFB1, TFG, IL1RN, CXCL11, PXK, LMTK2, EGR1, CCL22, GJB4, GSTCD, IL10, PSD3, PHF1, OR51E1, CDK2AP1, PTPN22, PAK1, TLR3, CCR3, TP53, TMEM163, RORC, TLR2, DEDD,
HRAS, CDK17, TSLP, LTA, DCX, BACE1, BANK1, SULT2B1, CCL3, CXCR3, CCL24, IL22RA2, CD80, FCN3, IRAK1BP1, PAFAH1B1, STAT3, CCL4, MYD88, OLIG3, CCL19, GPRIN1, PKN1, DOK1, PPP1R1A,
APAF1, ANXA4, CASP7, GCHFR, ADAMTSL1, STAT1, CD86, CD83, MYEF2, APPL1, MIEN1, CASP5, MNDA, CXCR5, NEFH, CDK6, IL4, FCN1, PLD4, BLTP1, GSDMB, CXCL3, CDK7, IL2RG, CCR6,
CTLA4, RCAN3, C1QBP, SP9, CADM2, LTB, REL, CCR7, CCL15, AKT1, ARPC2, SP4, NGF, BAX, HSD17B8, RSAD2, CXCL6, MT1M, PSMB3, OASL, FGF3, TLR9, CASP10, CACNA1D, TNIP1,
STK4, CCND1, IRF7, STAT6, CSN1S1, IFNGR1, NEK4, IFNB1, IL2RA, MRPL41, KCNK12, CXCR2, CARD9, IRF8, POU3F3, HTRA2, IL17A, TNFRSF1A, CRMP1, ANXA2, SLC11A1, CLEC16A, CCL2, ALOX12, CDC27,
CYP2C8, CCNB3, GUCA2B, COL25A1, CHAC1, CCNG1, TNFRSF10D, CCR1, ASTN1, CCL4L2, CD5L, CASP4, TCHH, CCL4L1, INS, CPLX3, STX1A, MAP4K3, BDNF, CARD16, LEF1, ALOX15B, MAP1B, PARP1, MIR107,
IL7R, HSF2, APP, ITGAM, SEMA3A, DNTT, IGHE, GOLM1, GZMB, ANXA13, DAD1, NEFM, FCN2, CCL7, CTNND2, KIAA0319, NINJ1, GAPDH, KCNJ11, IFNLR1, CCL16, MIOX, PLXNB3, CNST, NES,
IFNA1, FAXDC2, SPOCK1, OR5AC2, FOS, PROK2, HLA-DRB1, CDKN2A, IL18R1, ATP1A3, ITSN2, ANXA6, FGF19, TNFAIP3, DDX6, CXCL16, HHIP, MKLN1, CXCL13, GJA4, FGFBP1, LGALS4, GRIN2A, PSMA4, FHIT,
TNFAIP2, FGF13, CXCL5
